# PHYSICAL DISORDER

Organism: Homo sapiens
Source: Enrichr library Jensen DISEASES Curated 2025
Set type: genes associated with a disease
Resource: http://diseases.jensenlab.org/

Genes (438):
ABCA12, ACSL4, ACTA1, ACTC1, ACVR2B, ADA, AGPAT2, AGRN, AIPL1, AK1, AKR1D1, ALDOA, ALG1, ALG11, ALG12, ALG13, ALG14, ALG2, ALG3, ALG6, ALG8, ALG9, ALOX12B, ALOXE3, ALX4,
AMMECR1, ANK1, ANKLE2, APC2, ARFGEF2, ARX, ASPM, ATP11C, ATP6AP1, ATP6AP2, B3GALNT2, B3GLCT, B4GALT1, B4GAT1, BET1, BIN1, BPGM, BRAF, BRCA1, BRCA2, BRIP1, BSCL2, BUB1, CABP4, CACNA1F,
CAD, CAMLG, CAMSAP1, CASP14, CASP2, CAV1, CAVIN1, CCDC78, CD59, CDAN1, CDK5, CDK5RAP2, CDK6, CDKN1C, CDON, CENPE, CEP135, CEP152, CEP290, CEP85L, CERS3, CFAP45, CFAP52, CFAP53, CFC1,
CFTR, CHAT, CHKB, CHRNA1, CHRNB1, CHRND, CHRNE, CHST3, CIT, CITED2, CLCN1, CNGA3, CNOT1, COG1, COG2, COG3, COG4, COG5, COG6, COG7, COG8, COL12A1, COL13A1, COL6A1, COL6A2,
COL6A3, COLQ, COPB2, CPOX, CRADD, CRB1, CRELD1, CRPPA, CRX, CSF3R, CTNNA2, CTU2, CYP4F22, DAG1, DCC, DCN, DCX, DDOST, DHRSX, DISP1, DNAH11, DNAH5, DNAI1, DNM2, DOK7,
DOLK, DPAGT1, DPM1, DPM2, DPM3, DUOX2, DUOXA2, EDEM3, ELANE, EML1, EPB41, EPB42, ERCC4, FANCA, FANCB, FANCC, FANCD2, FANCE, FANCF, FANCG, FANCI, FANCL, FANCM, FBN2, FCSK,
FGA, FGB, FGF8, FGFR1, FGG, FKRP, FKTN, FLNA, FOXE1, FOXH1, FOXN1, FRMD7, FUT8, FZD6, G6PC3, G6PD, GALNT11, GALNT2, GATA1, GATA4, GATA6, GCLC, GDF1, GDF3, GDF6,
GET4, GFI1, GFPT1, GGPS1, GIPC1, GJA1, GLI2, GLIS3, GMPPB, GNAT1, GNB3, GOSR2, GPI, GPR101, GPR179, GRK1, GRM6, GSR, GSS, GUCY2D, HAX1, HBA1, HBA2, HBB, HCCS,
HEATR3, HK1, HMGA2, HSD3B7, IFT54, IGF2, IGSF1, IMPDH1, INPP5K, IQCB1, IRS4, ITGA7, IYD, JAGN1, KATNB1, KCNE5, KCNJ13, KCNJ6, KCNN4, KIF14, KIF21A, KIF23, KIF2A, KLF1, KMT2D,
KNL1, LAMA2, LAMB1, LARGE1, LCA5, LEFTY2, LEP, LIPN, LMNA, LMNB1, LMNB2, LPIN2, LRAT, LRIT3, LRP4, MACF1, MAD2L2, MAGT1, MCPH1, MECP2, MEOX1, MFSD2A, MGAT2, MMP21, MNS1,
MPDU1, MPI, MSX2, MTHFR, MTM1, MUSK, MYH6, MYH7, MYO5B, MYO7A, MYO9A, NAT10, NCAPD2, NCAPD3, NCAPH, NDE1, NEDD4L, NIPAL4, NKX2-1, NKX2-5, NMNAT1, NODAL, NPHP1, NPHP4, NRAS,
NUP37, NUS1, NYX, PAFAH1B1, PALB2, PAX8, PCDH12, PCYT1A, PDCD6IP, PDE6B, PGK1, PGM1, PHC1, PHOX2A, PHOX2B, PIEZO1, PKD1L1, PKLR, PLAG1, PLCH1, PLEC, PMM2, PNKP, PNPLA1, POMGNT1,
POMGNT2, POMK, POMT1, POMT2, PREPL, PRPH2, PRUNE1, PTCH1, QARS1, RACGAP1, RAD51, RAD51C, RAPSN, RD3, RDH12, RELN, RFT1, RFWD3, RHAG, RHO, RPE65, RPGRIP1, RPL11, RPL15, RPL18,
RPL26, RPL27, RPL31, RPL35, RPL35A, RPL36, RPL5, RPS10, RPS15, RPS15A, RPS17, RPS19, RPS24, RPS26, RPS27, RPS27A, RPS28, RPS29, RPS7, RRP7A, RSPO4, RXYLT1, RYR1, SAG, SASS6,
SCN4A, SDCCAG8, SEC23B, SELENON, SESN1, SHH, SHROOM3, SI, SIX3, SLC18A3, SLC19A1, SLC24A1, SLC25A1, SLC26A4, SLC2A1, SLC35A1, SLC35A2, SLC35C1, SLC37A4, SLC39A8, SLC4A1, SLC5A5, SLC5A7, SLX4, SMAD2,
SNAP25, SPATA7, SPEG, SPTA1, SPTB, SRD5A3, SSR4, STAG2, STIL, STT3A, STT3B, STX3, STX5, SYT2, TBL1X, TBX20, TCF4, TCIRG1, TFAP2B, TG, TGIF1, TGM1, THRA, TLL1, TMEM165,
TMTC3, TMX2, TP73, TPI1, TPM2, TPM3, TPO, TRHR, TRIP4, TRPM1, TSHB, TSHR, TSR2, TTN, TUBA1A, TUBB2B, TUBB3, TUBB4B, TUBG1, TUBGCP2, TUBGCP4, TULP1, UBE2T, USP45, VAMP1,
VMA12, VMA22, VPS45, VPS4A, WAS, WDFY3, WDR19, WDR62, XRCC2, ZFPM2, ZIC2, ZIC3, ZNF335
